internal female genital organ
Homo sapiens, Harmonizome dataset TISSUES Experimental Tissue Protein Expression Evidence Scores

The various organs in the female that are concerned with reproduction, including the ovaries, uterine tubes, uterus, and vagina. (BRENDA Tissue and Enzyme Source Ontology, BTO_0003099)

Set type: tissue
Association: protein-tissue associations by integrating evidence from experimental studies
Measurement: association by data aggregation

Genes (1642):
CIBAR1, DDI1, GOLGB1, NRIP1, VPS26C, HSPG2, FLNA, APOB, PRPF8, TXNL4A, EIF3A, GCN1, FLNB, FLNC, ITIH1, VCL, UTRN, NKTR, GCC1, GPI, KTN1, NHERF4, NCF1, PAICS, NFE2L1,
RNF17, AHNAK, CLTC, AHNAK2, ITGA5, ALPP, COBLL1, STS, ENO1, CSHL1, MAP1B, ADAM12, MGA, SERPINB2, RASA1, TUBA1B, STOM, GPC3, EEF1A1, CCNI2, DCC, RFPL4A, PSG9, PSG6, PSG4,
PSG5, PSG2, PSG3, PSG1, NCOA1, NCOA4, TPI1, CTSC, RPL7A, IFNB1, HLA-DQA1, IGF2, KISS1, DAB2, RPS20, CGB5, HSD17B1, PGK1, CKAP5, CD55, SERINC1, EEF1G, RPL8, RPL9, RPL6,
RPL4, RPL3, IGHG1, EPRS1, PRSS8, RB1, KNL1, RACK1, FTH1, TNXB, TNXA, TUBB, IGFBP1, CLIC4, PEG10, MYF5, MYF6, MYOD1, KRT8, LGALS3BP, ESAM, KRT13, KRT18, ELN, CYP19A1,
HSPB1, HSPB8, HMOX1, HDLBP, QSOX1, TRIM28, ECM1, CSF3R, TIMP3, PAPPA, ATP5MF, ACTB, F13A1, WARS1, FSTL3, UBC, PKM, PARP1, CGA, CGB3, MSL3, GPNMB, UBR4, PSG11, TGM2,
EIF3K, EIF3L, ANXA1, ANXA2, DNAH8, EFEMP1, DEPP1, SPINT2, MDN1, PRG2, MMRN2, CD36, EBI3, FLT1, CENPE, NDUFB4, HARBI1, FBN2, ITIH5, RAD50, TPP1, MYL6, GRN, ATP1A1, VCP,
BMP1, HBB, CDKN1C, TUSC3, RPS3A, TFRC, SMC1A, RGPD2, RGPD1, RGPD8, CD74, GBA1, GAPDH, RPL38, PLPP3, FCGRT, AMD1, ARHGEF12, OGN, TGFBI, PAPPA2, CCT3, HMGA1, RPL13A, LRPPRC,
TFPI2, HSD3B1, ADAM33, LYVE1, DCUN1D2, HBA1, LARS2, MARCHF8, SQSTM1, CSH2, CSH1, KRT23, SERPINE1, TINAGL1, EHD1, EGFL6, ADM, EPAS1, CLU, ACTG1, ZNF207, QARS, BPGM, ATP11A, COQ10A,
MRPL41, EGFR, CDH5, RPL41, ENAM, SEPTIN7, ALB, BCAR1, LDHA, LDHB, COL4A1, ATP6V0E1, OVGP1, SLC22A11, HBA2, ISM2, EFHB, RPS10, RPS16, SVEP1, PTPRU, MAP1LC3B, TFPI, IRF7, DHCR24,
RHOBTB3, VIM, MEG3, COL1A1, MFSD2A, GKAP1, COL6A3, HSP90AB1, CYB561, STXBP1, PRKCZ, RPL14, RPL17, RPL10, RPL11, CYP11A1, GDF15, PGF, MYOG, TUBB2A, GABARAPL1, C3, NFKBIA, ITPR3, DLK1,
LAMA1, LAMA2, LAMA3, LAMA5, VSIG4, LY6E, HSP90AA1, HSPA8, RPS4X, MASP1, RPS6, RPS3, RPS2, RPS9, RPSA, RPL28, DPP4, BZW2, TPT1, VGLL3, CD300LF, CAPN6, HBG2, RPL10A, ALDOA,
GNGT1, FBL, ITGAD, IGF2R, PHACTR2, ERGIC3, CALM2, BTG1, RPL12, RPL18A, ACSS1, GBX2, LAMB3, LAMB2, LAMB4, TIMP1, NUCKS1, XRCC5, XRCC6, FTL, PLA2G2A, NUP188, HLA-B, KLHL17, TUBA1C,
MOB4, CALR, DHX29, PABIR3, LRAT, CYTH3, PAM, DCN, HSPA4L, CALCOCO1, RGS5, PSG8, H1-4, CKMT1B, HSD11B2, STIP1, FBN1, UBA52, NID1, HNRNPA1, HSPD1, TYMP, CTSB, PDPN, UBA1,
PLAC1, NACA, FERMT2, VWF, STRA6, CNBP, YWHAH, PLD3, DOCK7, RPSA2, PPIA, COL9A3, RRM2, TF, TG, NECTIN3, ITGB5, MAOA, ABCB6, TEAD3, AARS1, PEF1, GDAP2, CRISPLD2, SLC31A2,
EGR1, DNASE1L1, SNORD1C, COL1A2, PCM1, SIAH1, MAPK1IP1L, THBD, CPVL, RPL37A, AP2B1, TCL6, FOS, NUP153, STAT5B, CREB3L2, FOXRED2, MUC15, RAB5C, RPS24, RPS25, RPS28, RPS29, TMBIM6, DRD4,
GLG1, ENTPD3, TMSB4X, WDR6, CCNDBP1, NREP, CDH13, CREG1, CKAP2, ITSN1, HNRNPM, CD99L2, EEA1, SERINC3, SERINC2, EEF1D, RPL5, SCD, RPL7, TBC1D10A, WDR45, WFDC2, HSPA1B, LAPTM4A, TP53BP1,
DAPK1, EHF, PRKCSH, MT2A, COL18A1, NMT1, PTTG1IP, STT3B, SLC13A3, DHX9, B2M, PSAP, IGFBP2, IGFBP3, APLNR, GNA14, H3-3B, ATP5F1A, MATN2, LMNA, GULP1, FRZB, KRT7, TFAP2A, EDNRB,
MBOAT7, CAV1, LMNB2, LMNB1, ATP5F1B, CPZ, KRT19, TM9SF1, TM9SF3, FUS, IGHV1-69, B4GALT1, FOSB, PDCD4, ACLY, MGST3, PISD, TMSB10, TRIM29, TBC1D25, SKP2, SLC7A8, HLA-C, DLG5, GH2,
STARD10, JUN, UBB, ZBTB1, LCP1, ASAH1, NONO, EIF3C, ARL6IP5, SEC31A, PRKAR1A, BTF3, AGPAT5, EIF3CL, ATP6V1C2, TMSB15A, PYGB, ANGPTL4, PFN1, EFEMP2, PRCP, NLRP2, COPB1, APOA5, SPARC,
AMPD2, CD34, RHOA, SET, SUGP2, PRSS23, IGHA1, RNASE9, TOMM20, FGF2, SDC1, SDC2, RPL37, RPL31, EMC1, ANK3, NET1, TIE1, UGGT1, UPP1, P4HB, GAD1, IGLC1, MPP1, MYLK,
FNDC3A, PEG3, GMPR2, TCEAL4, RSPH1, IL6ST, HSP90B1, IL2RB, B3GNT3, KRT75, DDX23, AFF1, GNAS, PTCD3, SLC43A2, SLC35B2, SEC24A, ENSA, CFAP100, NECAP2, TRIM44, PDE4DIP, HMGN2, EFTUD2, CPSF7,
CRH, CD68, ERP44, SERPINF1, RAB2A, TNS3, SHISA5, TPM1, ZFAT, RPL32, RPL30, ATF3, SLC2A11, RPL23A, BSG, ADAMTSL4, TRPV6, IARS1, UBE2A, EIF5, CRIM1, TNFAIP1, SDCBP, CSE1L, SLC39A8,
SLC39A7, RBM3, CAD, FBLN5, FBXO7, NAGA, MFAP4, SNAP23, CCT7, ASPN, SSTR4, SNX6, RPL27A, PGAM1, ADH1B, EIF5B, OLFM4, FDPS, FAM156A, DPYD, YLPM1, LARS1, RPLP2, RPLP0, PEX19,
HADHB, MT-ATP8, AADACL2, PSMC4, LUC7L2, MATR3, TPST2, PDZD2, SCARB2, SCARB1, NIBAN2, DDT, LAMC3, LAMC1, PDLIM4, PDLIM5, TM4SF1, SLC25A3, RYBP, RAB1A, TMEM243, GAA, PON2, EHD2, PDIA4,
CD163, C1orf115, CROCC, TXNDC5, TENT5A, CD200, VEZT, EGFL7, NEK10, JUNB, H2AC11, CD276, DDB1, IMPA2, PLAGL1, H1-0, SEMA6A, PRPF31, ROBO4, NPM1, SERP1, AKAP13, PTMAP7, IMPDH2, ADAMTS1,
SLC5A6, MED24, ALDH4A1, KDELR2, MVP, CYB5R1, RBBP6, CD274, RAD23B, CFL1, SERPINH1, CFAP144, UQCRC1, GJA1, TARS1, MBNL3, SRSF2, SF3B3, PALM2AKAP2, NUCLEOLIN, PPP1R15B, EEF2, LIPA, IFITM2, MTHFD1,
NARS1, LRFN4, OAS3, RPS11, RPS17, RPS14, RPS19, RPS18, RRAGA, EIF4A1, EIF4A2, AMY1C, CLDN4, RDX, TNFRSF1A, RHOBTB1, AP2M1, AGL, SUB1, SMARCA5, FCGR2B, FCGR2C, ARHGAP8, IDO1, SLF2,
PTP4A1, ACP1, MIR1244-1, CDK2, RPL15, RPL13, RPL18, RPL19, TOP3A, MORF4L2, NSF, GSE1, NUP205, SMCHD1, TPTE, MYH11, FAM223B, TBX3, FAU, PCBP2, TOM1, MYOF, CNOT1, MYO6, STK26,
TUBB2B, CDSN, CASP14, PABPC1, GOLPH3, ORC1, CYB5B, PHLDB2, ST3GAL4, LIN28B, ADI1, NGRN, CDC50A, PGRMC2, ARHGAP17, DRC5, COPA, COPE, RBMS1, PMP22, TNPO1, METTL3, ARL8B, CRYBG1, RNF185,
NDN, DDX3X, GATA2, GATA3, RPS27A, LAMA4, F5, THBS1, DSTN, VSIR, HSPA2, HSPA4, LIFR, DAP3, FOXC1, ZNF600, TMSB4XP4, SLC25A6, IFNGR2, RPS5, RPS8, RPL29, RPL26, RPL21, SLC2A3,
SF3B1, FMOD, DUSP1, TMLHE, RIC1, PEA15, ADGRG6, VGLL1, APLP2, CEP85L, PRRC2C, GRAMD2B, MAN1C1, YPEL5, SND1, USP1, USP7, FAM13A, HBG1, ITGA6, ITGAV, CRTAP, CFH, CFB, SIDT2,
ABCE1, ERGIC2, CALM3, RPL36AL, JPT1, LPCAT3, TAGLN, PDK4, LNPEP, GOLGA8A, NPC2, RAB3GAP2, BTG2, PSMB4, PSMB1, LMBR1L, COL14A1, MACROD1, CHMP4B, DENND2B, ST7, GPATCH2, MTCH1, NBL1, ANKFY1,
MCL1, SORBS2, BCLAF1, MAP1S, EPB41L3, EPB41L2, PCNA, PCNP, DKK1, BOC, ADAM15, PLTP, VPS28, LAMB1, MPHOSPH8, MGP, ADSL, SAMD4B, JPT2, RSRC2, NUP107, ABI1, C4B, MEIS1, KCNA5,
OPTN, ACACA, BACC1, GLT8D1, MRGPRF, SERPINB9, ELP2, SPATA17, HLA-A, MMS19, BEX3, ACTN4, EZR, ABLIM1, GSTZ1, RAB6A, GDI2, SPART, SUPV3L1, TRMT112, TSPAN13, INSL4, INSL3, RAPGEF1, SNRPD2,
PC, MARK3, TPD52L2, USP9X, USP9Y, KCTD12, H6PD, TUBA1A, RIMKLB, SSRP1, PSMD11, PSMD10, PSMD12, HMGB3, CLEC1A, NUP62, CSF1R, NFYC, CYTH4, DPH2, FLRT2, ARCN1, TLE5, LYPD3, LYPD1,
CD24, PSG7, LSM4, HMBS, TMEM242, FAM27C, SMARCC2, BLOC1S1, SLC38A2, YBX1, YBX3, NCOA3, IDI1, MESD, NID2, HNRNPA0, HOXA6, TYMS, CTSD, UBA6, UBA2, GLUL, GNS, PNLIP, KATNBL1,
NFKBID, DLX3, SYNGR2, KLHDC8A, USP10, USP14, UBAC1, FXR1, CHCHD3, TSPYL1, TSPYL2, NDE1, NRP1, NRP2, GSTA2, SYNPO2, DMRT3, YWHAQ, YWHAB, YWHAE, ROCK1, MORN4, DOCK9, PPIG, PPIB,
LLPH, NAA50, CFDP1, TPPP3, RBM25, RBM22, ARL1, RRM1, TSR2, TAPBPL, SRSF11, SRSF10, SLC4A2, ITGB1, ITGB2, ITGB4, RAN, FGA, FGB, EXT2, MAP3K20, HNRNPR, HNRNPL, VSTM4, GADD45B,
GADD45G, HERC5, SLCO2B1, MAP7, PTPN23, YY1AP1, MYCBP2, PDHB, GATD3, NADSYN1, UBTF, COPS2, COPS3, COPS5, ZNF595, SSB, ZNF331, ENO2, DYNLL1, EGR3, OBSL1, SFRP4, COL6A1, COL6A2, TCEAL9,
MORF4, MRPL10, RTRAF, NSA2, EMILIN3, EMILIN1, DDX24, ZCCHC17, MTUS1, PHF3, VTI1B, CHSY1, CHERP, PRAG1, UPF1, KRT6C, AEBP1, LTA4H, ZDHHC20, MS4A2, ZNF141, ZNF146, DSC2, SOD2, SOD1,
KCNN4, ISLR, PKIB, NUP155, ANP32B, ANP32A, MBTD1, CCDC181, NEDD8, NEDD9, RAB5A, RAB5B, COX6C, NUPR1, OGT, SLC35H1, KRI1, GDF5-AS1, RPS26, RPS27, RPS23, RPS21, ATRX, PREP, NBAS,
TMBIM1, ENTPD1, SNAPC2, PROCR, SEL1L, CGB1, EMP1, WDR1, COX6A1, IRGQ, NUS1, MAB21L3, HSD17B2, HSD17B4, ALDH3B2, IL33R, PEBP1, ZFHX2, CBX6, ERCC3, PFKP, PFKL, SSR2, PAGE4, HM13,
CDH11, NIPBL, PCMT1, OS9, TMEM50A, TMED2, TMED1, HNRNPU, HNRNPK, FASN, HNRNPC, HNRNPD, CD59, SRP54, H4C5, GART, GARS1, SH3BGRL, PINK1, FAM177B, ELAPOR1, TAC3, OAZ1, DVL3, URI1,
ACO2, OLFML3, BRWD1, PRM2, PDXDC1, CAMK2G, WDR46, JAK1, ACO1, C1orf159, ITM2B, KLF4, KLF3, KLF2, RARS1, SYF2, MTREX, AMOTL2, LCN2, VPS52, RTBDN, DNAJC10, EDF1, NUP214, NUP210,
ECH1, NOP53, DHX15, LEPROT, GLOD4, HSPA1A, PTGIS, PTGIR, SCFD1, AHR, NR2C2AP, CNOT12, LAPTM4B, ESYT2, GPBP1, UHRF2, PRSS1, FHL2, FHL1, GATAD2A, SPOP, PIH1D1, S100A11, S100A10, GRK5,
SERPINB11, SYNE2, SYNE3, UBL5, UBL3, SV2A, KCNMA1, MYBBP1A, PSMD1, PSMD3, PSMD2, PLBD1, ADCY7, HDAC2, TRAPPC12, CEBPB, CTNNA1, CTNNA2, ATIC, HDAC10, RARG, RSL1D1, NOL4L, SLC13A4, PLAA,
PMM2, ZNF708, ZC3H13, ZC3H18, DHX8, GRINA, NUP93, PLRG1, FYCO1, DPT, PNN, CNPY2, SYPL1, RFX5, APP, IGFBP7, IGFBP4, IGFBP5, TXNIP, CLIC5, CLIC1, SBDS, AP2A1, BRD7, BRD2,
CSF2RB, CSF2RA, VIL1, ASAP1, OCRL, OLR1, SRRM2, DYNC1LI1, DYNC1LI2, PRKACG, SCAF11, NUP160, MFGE8, H3-3A, RAP1B, RAP1A, LDLR, SULF2, SULF1, LRRC47, CITED2, ENDOU, MARCKS, KRT1, KRT4,
INSR, SPTBN1, SAMHD1, CRABP2, H2AZ2, H2AX, BAIAP2, ALDH18A1, UBE2D3, APOD, APOE, NUFIP2, ALAS2, MAGEF1, RNF19A, NEK7, CCSAP, NEK9, G0S2, CCDC3, NSD1, HP, AURKA, ACADVL, PITPNA,
MRPS22, APPL1, DES, DEK, MANEA, ATP5PF, ATP5ME, ATP5PD, ATP5PO, ATP5F1D, CLPS, NHERF1, SLC40A1, CPM, CPD, KRT14, KRT10, GABRE, MIA3, NBPF1, CMTM2, CMTM1, ALDH1L2, SMARCE1, CLK1,
CLK3, TMEM150A, SPATA33, MTOR, SNHG12, KPNA6, KPNA4, GOLT1B, B4GALT3, B4GALT4, ZMYND11, PBXIP1, CSPG4, PEDS1, TAF7, TAF3, PDCD7, TCF21, ARFGEF2, KARS1, PDCD11, PRNP, MGST2, ACTR1A, CDO1,
PRPF6, PDGFRB, PDGFRA, AGRN, TRIM25, PPDPF, BAG6, KMO, MYL12B, NAP1L1, KANK2, EPB41L4A-AS1, CANX, MYLIP, FAM120A, USO1, PSPC1, ANKRD36, SLC27A2, TBCD, TBCA, MME, BCKDK, SKP1, CRYBG3,
LRRFIP1, LPAR3, LPAR6, SEC11A, ACKR3, ABCA10, ADIRF, AHCY, AOC3, TIMP2, SEMA7A, DDX5, SLC7A7, SLC7A2, HLA-E, IPO4, IPO5, NRBP1, PAQR3, NME2P1, PLOD1, PELO, FUT6, CGGBP1, SF1,
DDX39B, PLXND1, NOP56, GLRX, MMP2, PPFIBP1, CTNND1, ZNF532, NPAS2, FSTL1, ANXA8L1, NFAT5, NBR1, FGF17, DAZAP2, OR56B4, EXOC6B, PUM1, MRFAP1L1, SMAGP, H3-4, ATP6V0C, LAMP1, EIF3D, EIF3G,
CD81, BNIP3L, AFG3L2, PTBP1, PIK3R1, RBKS, NCAM1, CGN, REEP5, REEP4, ARL6IP1, LONP1, RCC2, SPTLC3, SPTLC1, ABCD1, ZNF292, NUP133, SYTL4, TKT, MSLN, CFAP97D1, SVIL, UQCRB, ATP6V0D1,
PTPN2, PTPN1, ARRB1, PSMA2, PSMA7, AGPAT1, FOXO4, SLC34A2, CCNI, NCKAP1, PIAS3, GSTP1, SDHA, CAPZB, GLMP, TOMM7, SKIC3, HMGB1, EIF3H, EIF3I, EIF3M, EIF3B, EIF3E, EIF3F, RALB,
DNAJB9, NSG1, COL12A1, RBM8A, ANXA5, ANXA7, ANXA6, PYGL, PFAS, OSER1, PGM1, CDC20, RPL35A, PPP1R12A, BCAP31, VPS35, TNS2, MMP10, GPRC5A, GATC, EGLN3, ETF1, CALD1, SYMPK, RARRES2,
PPP6R3, PXDN, NPEPPS, RAB7A, HNRNPH1, HNRNPH3, HNRNPUL2, HNRNPUL1, PAIP1, DCAF12, PAPSS2, HOXD11, NUDT21, SPIN1, LPP, LPL, JAM2, JAM3, KIF11, PSEN1, ZFP36, LOXL1, NSFL1C, LAS1L, COPB2,
POGLUT3, MKS1, CTDSP1, CTDSPL, TMEM87A, GPD2, NEFH, NRGN, EIF4EBP2, NUMB, MMADHC, EEF1B2, PLS3, GPRASP2, XPO5, XPO7, CIRBP, DBI, MED1, AFP, AREG, PRDX2, PRDX1, PITX2, RDH13,
SEC16A, GALT, SORD, CSNK2B, ALDH1A1, CD22, SMARCB1, CEBPD, FXYD6, MAFF, RBP1, RCN2, RCN1, RHOC, RHOB, KMT5C, SMC4, NPR3, POLR1B, SPDEF, NR2F1, NR2F2, HSPE1, EIF2S1, EIF2S3,
TWIST1, DHRS2, SNAI2, ENG, CYP17A1, SCIN, MAP3K7, SETD3, IGHA2, MAST4, FARSB, TLN1, TMEM167A, RNASE1, CCDC80, TOP2B, ECPAS, SNRNP70, DGKZ, FLOT2, BSDC1, EXOC4, EXOC5, DHX38, DHX30,
ATAD3A, NR4A2, NR4A1, NDUFB8, RBM39, XAGE3, SH3GL1, ECHDC2, CYBRD1, STEAP4, CFAP57, HES2, GABARAP, RXRA, ABCA6, ABCA5, SPON2, SPON1, NCK2, LVRN, TNFSF4, MYL7, MYL5, MYL9, SPTB,
SUMF2, FNDC3B, SURF4, STK38, ATP5MC2, TCEAL3, TCEAL2, TCEAL1, CAND2, CAND1, ASS1, ATP2A2, FBXL18, RETREG3, DPYSL2, DPYSL3, HLA-DPA1, RAC1, TUBG1, DNAJA1, MRC1, TSHZ2, LGALS8, LGALS3, LGALS1,
PTGS1, ZFAND5, CHD2, CAP1, MCPH1, ZFP36L1, ZFP36L2, REPIN1, DIO3, RRP12, CMTR1, B3GNT1, HLA-DRB1, HLA-DRB4, FN1, U2SURP, PTK2, PTK7, NT5E, FST, UBE2I, TREML2, H2BC21, MSI2, C1S,
C1R, LRRC61, ACTR6, LGR4, CDKN1A, S100A9, EIF1, S100A6, SINHCAF, ANKRD11, GNG10, GNG11, RUVBL1, LUM, IFI6, STX7, TBC1D22A, KIF27, YY1, INSIG1, CCDC39, COPG2, COPG1, SMS, MAGED1,
MAGED2, NDUFV2, PFDN5, DDOST, CRIP2, PLP2, TNFAIP8, CPSF2, CPSF1, CCNE1, DNAJB11, MDM2, WWTR1, CD63, AOX1, NOC4L, CSNK1E
